# organelle inner membrane

Organism: Homo sapiens
Source: Harmonizome dataset COMPARTMENTS Curated Protein Localization Evidence Scores
Set type: cellular component
Association: protein-cellular component associations by integrating evidence from manual literature curation
Measurement: association by literature curation

The inner, i.e. lumen-facing, lipid bilayer of an organelle envelope; usually highly selective to most ions and metabolites. (Gene Ontology, GO_0019866)

Genes (392):
SLC25A21, TIMM17B, UQCRB, UQCRH, UQCRQ, TIMM50, TIMM17A, NDUFAF3, NDUFAF1, NDUFAF6, NDUFAF5, SDHA, SDHC, SDHB, SLC25A22, COX4I2, PSEN2, UQCRC2, LETM1, UQCRC1, GATM, SRC, CPT2, SDHD, PMPCA,
ATP5MG, UQCR11, NDUFS6, MPV17, NDUFS7, NDUFA13, NDUFA12, NDUFA11, NDUFS8, ATP5F1D, ATP5F1E, ATP5F1B, NDUFS5, TMPO, NDUFS4, ERAL1, SHMT2, ATP5MF, UCP2, COXFA4, MTG1, MTG2, NDUFS1, NDUFS2, NDUFS3,
ATP5PO, SLC25A26, HADHB, NDUFA3, NDUFA2, NDUFA5, NDUFA7, NDUFA6, SLC25A20, COX15, COX18, MCU, NDUFV2, NDUFA1, NDUFA8, NDUFA9, UCP1, HSD3B1, NNT, LRPPRC, NEU4, ATP1B4, LBR, SIRT1, COA3,
COA1, LEMD2, LEMD3, SMDT1, NDUFB5, NDUFB6, NDUFB7, NDUFB8, NDUFB9, ATAD3A, TXNDC12, IMMT, MICU1, TRAP1, NDUFB4, NDUFB3, NDUFB2, COQ7, SLC25A3, UQCRFS1, STOML2, ATP11B, LGALS3, MT-ATP8, YME1L1,
PHB1, NDUFB1, SLC25A27, COX6A2, CKMT2, NDUFAB1, COX5A, COX5B, TTC19, SLC25A5, SLC25A6, NDUFC2, SLC25A4, MCUB, MTFP1, COX6A1, COQ4, COX6C, NDUFA10, FPGS, TMEM11, AIFM1, NDUFC1, FECH, SLC25A1,
COX8C, MCUR1, COX8A, SLC25A32, ABCB10, NDUFV1, CKMT1B, NDUFV3, EMD, SLC25A31, CHCHD6, SLC25A2, TMEM43, TYMS, TIMM10, ABCB7, MYOC, TIMM21, CYC1, CKMT1A, ATP5PD, TIMM44, RSAD2, ATP5F1A, ATP5PB,
ALDH18A1, SLC25A19, ALAS2, ACADVL, LMNB2, LMNB1, COX4I1, SIGMAR1, OPA1, COX7A2, COX7A1, ATP5PF, ATP5ME, SMAD3, SMAD1, SLC25A15, CBX3, COX6B2, OXA1L, SLC25A10, NDUFB11, SLC25A11, NDUFB10, DHFR2, ETFDH,
ATP5F1C, PRODH, UCP3, SLC9B2, TAMM41, MATR3, HADHA, NME4, COQ2, CRLS1, HCCS, HSD3B2, ATP5MC2, PHB2, ATP5MK, TAFAZZIN, AIFM3, SLC8B1, COX10, ATP5MC1, TIMM9, JMJD7-PLA2G4B, BCS1L, CYCS, GHRHR,
LRRK2, L2HGDH, GPD2, CYP11B2, CYP11B1, TIMM23, CYP24A1, UQCR10, TIMM22, PGS1, JMJD7, DHODH, IMMP2L, SLC25A13, SLC25A12, UQCC2, PINK1, TIMM10B, COX6B1, PARL, ATP5MJ, COX7A2L, ATP5MC3, SURF1, CLPX,
SLC25A16, PPOX, PLA2G4B, CHCHD3, PLA2G4A, COX7B, CDS2, COX7C, SQOR, SLC25A43, IMMP1L, CRAT, SLC25A14, SLC25A18, COQ10B, SLC25A47, SLC25A46, SLC25A45, SLC25A48, SLC25A44, COQ10A, SLC25A42, TIMM13, SLC25A41, APOOL,
MRS2, P2RX7, TMEM126A, SLC25A40, EXOG, MICOS10, P2RX4, P2RX5, SLC25A38, SLC25A39, SLC25A33, THEM4, SLC25A30, SLC25A36, SLC25A37, SLC25A34, PSEN1, SLC25A35, SLC25A23, SLC25A24, SLC25A25, SLC25A28, OMA1, HIGD2A, P2RX6,
P2RX2, P2RX3, P2RX1, DNAJC15, BCL2L1, ABCB8, DNAJC19, FGR, DUSP21, SLC25A53, SLC25A52, SLC25A51, DMAC2L, HSPD1, SLC25A29, MTHFD2L, TIMM8A, TIMM8B, TMEM70, MTCH2, LETM2, SFXN4, NOA1, ROMO1, MTCH1,
SPNS1, PTPMT1, ATAD3B, MPC2, COX11, CHDH, MPC1, GHITM, HIGD1A, GUF1, SCO1, PPIF, GOT2, CNP, MAOB, TST, SUCLG1, HERC2, FAHD1, DPY19L2, CPS1, GPX4, MRPL17, ITPR1, VDAC2,
VDAC1, ACSL5, UNC50, PDK4, ABCA8, MTARC2, HADH, ALDH3A2, TIMM23B, MTARC1, MTX1, PC, LYN, GSTK1, MCCC1, CYP11A1, ACAT1, GCDH, GRPEL2, IDH2, TOMM22, DHRS1, MPST, CYB5R3, LDHD,
ATP5F1EP2, POLG, HMGCL, SCO2, MDH2, APEX2, SFXN1, SFXN2, CPT1A, SFXN5, CABS1, SAMM50, SLC3A1, PAM16, FDXR, HSD17B10, CPOX, NIPSNAP1, ERN1, OTC, DNAJC11, HMGCS2, NPHS1, STAR, COX7B2,
SOD2, EFHD1, OCIAD2, BDH1, CYP27A1, ACAA2, PMPCB, ABCD3, AFG3L2, ABCA12, SUN1, SUN2, AK2, KMO, GPAM, MGST1, ECI1
